Disease: spermatogenic failure 28
Species: Rattus norvegicus
Database: Rat Genome Database disease ontology annotations
Description: A spermatogenic failure characterized by nonobstructive azoospermia and a Sertoli cell-only phenotype in testes that has material basis in homozygous or compound heterozygous mutation in the FANCM gene on chromosome 14q21.2.
Identifier: DOID:0111916
Synonyms: SPGF28
Parent terms: is a autosomal recessive disease; is a spermatogenic failure
Evidence codes: ISO sequence orthology

Genes annotated directly (1):
- Fancm (FA complementation group M): ISO from OMIM; ISO from ClinVar PMID:17289582
